Organism: Homo sapiens
Source: Enrichr library GeDiPNet 2023
Set type: genes associated with a disease
Resource: http://gedipnet.bicnirrh.res.in/

Genes (19):
- IMPG2 (interphotoreceptor matrix proteoglycan 2)
- CRYBA1 (crystallin beta A1)
- OAT (ornithine aminotransferase)
- CHMP4B (charged multivesicular body protein 4B)
- SPRTN (SprT-like N-terminal domain)
- TULP1 (TUB like protein 1)
- ZNF408 (zinc finger protein 408)
- PITX3 (paired like homeodomain 3)
- GJA3 (gap junction protein alpha 3)
- TONSL (tonsoku like, DNA repair protein)
- OPA3 (outer mitochondrial membrane lipid metabolism regulator OPA3)
- GJA8 (gap junction protein alpha 8)
- REEP6 (receptor accessory protein 6)
- EPHA2 (EPH receptor A2)
- CRYAB (crystallin alpha B)
- RBP3 (retinol binding protein 3)
- MIP (major intrinsic protein of lens fiber)
- PANK4 (pantothenate kinase 4 (inactive))
- USH2A (usherin)

Set: Capsular Cataract
